Gene list: MKN28
Species: Homo sapiens
Database: Harmonizome dataset Sanger Dependency Map Cancer Cell Line Proteomics
Description: Well differentiated human gastric adenocarcinoma cell line. (Experimental Factor Ontology, EFO_0002831)
Link: https://cellmodelpassports.sanger.ac.uk/passports/SIDM00260
Set type: cell line
Association: gene-cell line associations by differential expression of genes across cell lines
Measurement: protein expression by mass spectrometry

Higher abundance (99):
- ADAM10 (ADAM metallopeptidase domain 10)
- ARHGEF16 (Rho guanine nucleotide exchange factor 16)
- ATL2 (atlastin GTPase 2)
- BAIAP2 (BAR/IMD domain containing adaptor protein 2)
- BCL2L13 (BCL2 like 13)
- BOP1 (BOP1 ribosomal biogenesis factor)
- C1orf174 (chromosome 1 open reading frame 174)
- CCDC86 (coiled-coil domain containing 86)
- CDK18 (cyclin dependent kinase 18)
- CHLSN (cholesin)
- CLIC3 (CLIC family member 3)
- CMSS1 (cms1 ribosomal small subunit homolog)
- CNOT12 (CCR4-NOT transcription complex subunit 12)
- CRKL (CRK like proto-oncogene, adaptor protein)
- CSNK1A1 (casein kinase 1 alpha 1)
- CSNK1D (casein kinase 1 delta)
- DDX10 (DEAD-box helicase 10)
- DDX47 (DEAD-box helicase 47)
- DLG1 (discs large MAGUK scaffold protein 1)
- DNAJB14 (DnaJ heat shock protein family (Hsp40) member B14)
- EIF2S3 (eukaryotic translation initiation factor 2 subunit gamma)
- EIF4E2 (eukaryotic translation initiation factor 4E family member 2)
- EPPK1 (epiplakin 1)
- ESF1 (ESF1 nucleolar pre-rRNA processing protein)
- EVPL (envoplakin)
- EZR (ezrin)
- GDPD3 (glycerophosphodiester phosphodiesterase domain containing 3)
- GMEB1 (glucocorticoid modulatory element binding protein 1)
- GNE (glucosamine (UDP-N-acetyl)-2-epimerase/N-acetylmannosamine kinase)
- GOLPH3L (golgi phosphoprotein 3 like)
- GORASP2 (golgi reassembly stacking protein 2)
- GRWD1 (glutamate rich WD repeat containing 1)
- H2AC3P (H2A clustered histone 3, pseudogene)
- HERC2 (HECT and RLD domain containing E3 ubiquitin protein ligase 2)
- HGFAC (HGF activator)
- HIP1R (huntingtin interacting protein 1 related)
- HMOX2 (heme oxygenase 2)
- HOXD3 (homeobox D3)
- IDH3B (isocitrate dehydrogenase (NAD(+)) 3 non-catalytic subunit beta)
- IGF2BP3 (insulin like growth factor 2 mRNA binding protein 3)
- KATNAL2 (katanin catalytic subunit A1 like 2)
- KRT23 (keratin 23)
- L1RE1
- LOC101929355
- LRRC47 (leucine rich repeat containing 47)
- MAPT (microtubule associated protein tau)
- MED15 (mediator complex subunit 15)
- METAP1 (methionyl aminopeptidase 1)
- MMP3 (matrix metallopeptidase 3)
- MOB4 (MOB family member 4, phocein)
- NUCLEOLIN (nucleolin multifunctional protein)
- NUDCD1 (NudC domain containing 1)
- PGAM5 (PGAM family member 5, mitochondrial serine/threonine protein phosphatase)
- POP1 (POP1 ribonuclease P/MRP subunit)
- PPIG (peptidylprolyl isomerase G)
- PPL (periplakin)
- PPME1 (protein phosphatase methylesterase 1)
- PPP1CB (protein phosphatase 1 catalytic subunit beta)
- PRC1 (protein regulator of cytokinesis 1)
- PTBP2 (polypyrimidine tract binding protein 2)
- PTBP3 (polypyrimidine tract binding protein 3)
- QSOX2 (quiescin sulfhydryl oxidase 2)
- RAB8A (RAB8A, member RAS oncogene family)
- RNY3P9 (RNY3 pseudogene 9)
- RPL14 (ribosomal protein L14)
- RPL30 (ribosomal protein L30)
- RPL9 (ribosomal protein L9)
- RRP1 (ribosomal RNA processing 1)
- RSL1D1 (ribosomal L1 domain containing 1)
- RTCA (RNA 3'-terminal phosphate cyclase)
- SACK1H (scaffolding CK1 anchoring protein H)
- SCAMP2 (secretory carrier membrane protein 2)
- SDC1 (syndecan 1)
- SLC27A4 (solute carrier family 27 member 4)
- SLC2A1 (solute carrier family 2 member 1)
- SLC44A2 (solute carrier family 44 member 2 (CTL2 blood group))
- SNAP29 (synaptosome associated protein 29)
- SPINT1 (serine peptidase inhibitor, Kunitz type 1)
- STIM1 (stromal interaction molecule 1)
- STK3 (serine/threonine kinase 3)
- STRN (striatin)
- TGOLN2 (trans-golgi network protein 2)
- TJP1 (tight junction protein 1)
- TJP2 (tight junction protein 2)
- TMEM41B (transmembrane protein 41B)
- TMEM87A (transmembrane protein 87A)
- TRBV7-6 (T cell receptor beta variable 7-6)
- TRIM33 (tripartite motif containing 33)
- TRMT2A (tRNA methyltransferase 2A)
- TSC2 (TSC complex subunit 2)
- TTC7A (tetratricopeptide repeat domain 7A)
- UBAP2 (ubiquitin associated protein 2)
- UBN1 (ubinuclein 1)
- UTP18 (UTP18 small subunit processome component)
- UXS1 (UDP-glucuronate decarboxylase 1)
- VCP (valosin containing protein)
- WDR43 (WD repeat domain 43)
- WDR5 (WD repeat domain 5)
- WDR74 (WD repeat domain 74)

Lower abundance (97):
CBLL1, IMPACT, MT-ATP8, CKAP4, FKRP, PCDHB4, FN3K, ANKS1B, ATG16L1, QSER1, NNT, HDIP1, FGD4, RAF1, PHC3, SMARCC2, PIN4, PCCA, ACAA2, MTCL1, MAD2L1, MARCKSL1, DHCR24, PFN2, GNAI2,
PRKAR2A, CEP295NL, CIRBP, CCDC127, ZC3H18, MTRF1, GMEB2, EIF2D, THOC2, STK36, SNRPB2, L1TD1, SLC27A1, SMIM8, LOC105369341, ARL2BP, FPGS, MEA1, ECH1, PPP6R1, SERF2, LOC105375357, SORBS2, CAAP1, HDAC7,
TDRKH, DERA, CCPG1, RPRD2, LOC105378759, CNOT4, HSD17B7, PLCG1, NTPCR, ATG5, LINC01205, CENPU, CNPY2, NSMCE1, BCKDHA, ALDH6A1, MTG1, HYPK, FNBP1, ISCA2, GGA1, DIDO1, LOC102723899, ABI3, TIMM8A,
TERF2IP, GNAI1, TCF12, HIGD2A, LGALS9, LDHB, CNPY3, TIMM10, TIPRL, TRDN, AGPAT5, MAGED2, IFT140, SH3RF1, UNK, WRAP73, THBS1, MED24, TAF4, FARS2, MCM10, ECI2
